Disease: congenital symmetric circumferential skin creases 1
Species: Rattus norvegicus
Database: Rat Genome Database disease ontology annotations
Description: A multiple benign circumferential skin creases on limbs characterized by folding of excess skin, which leads to ringed creases, primarily of the limbs, intellectual disability, cleft palate, and dysmorphic features that has material basis in heterozygous mutation in the TUBB gene on chromosome 6p21.33.
Identifier: DOID:0112242
Synonyms: CSCSC1; MULTIPLE BENIGN CIRCUMFERENTIAL SKIN CREASES ON LIMBS 1
Parent terms: is a autosomal dominant disease; is a multiple benign circumferential skin creases on limbs
Evidence codes: ISO sequence orthology

Genes annotated directly (1):
- Tubb5 (tubulin, beta 5 class I): ISO from OMIM; ISO from ClinVar PMID:25741868
